Organism: Saccharomyces cerevisiae S288C
Source: Gene Ontology annotations
Aspect: biological process
Evidence codes: IMP mutant phenotype

Genes annotated directly (2):
- CDS1 (phosphatidate cytidylyltransferase): involved in, IMP PMID:2832385
- PDR17 (phosphatidylinositol transporter): involved in, IMP PMID:10799527

Further genes annotated to more specific terms (4):
- PLB3 (lysophospholipase)
- CHO1 (CDP-diacylglycerol-serine O-phosphatidyltransferase)
- ATG15 (triglyceride lipase ATG15)
- MLG1 (putative acyltransferase)

GO term: phosphatidylserine metabolic process
The chemical reactions and pathways involving phosphatidylserines, any of a class of glycerophospholipids in which the phosphatidyl group is esterified to the hydroxyl group of L-serine. They are important constituents of cell membranes.
Identifier: GO:0006658
Synonyms: phosphatidylserine metabolism
Parent terms: is a modified amino acid metabolic process; is a glycerophospholipid metabolic process
Child terms with annotated genes: phosphatidylserine biosynthetic process (1); phosphatidylserine catabolic process (2); phosphatidylserine acyl-chain remodeling (1)
